# neurodegeneration with brain iron accumulation 6

Organism: Mus musculus
Source: Alliance of Genome Resources disease annotations
Evidence codes: IEA electronic annotation; TAS traceable author statement

A neurodegeneration with brain iron accumulation that has material basis in autosomal recessive inheritance of mutation in the COASY gene on chromosome 17q21.2.

Associated genes (2):
- Coasy (Coenzyme A synthase): implicated, TAS (Coasy<tm1.1Vtr>) PMID:33352696 | implicated via orthology, IEA based on COASY (Hsa), Ppat-Dpck (Dme)
- Dcakd (dephospho-CoA kinase domain containing): implicated via orthology, IEA based on CAB5 (Sce)

Identifier: DOID:0110740
Synonyms: COASY protein-associated neurodegeneration; CoPAN; NBIA6; Neurodegeneration with brain iron accumulation due to COASY mutation
Parent terms: is a autosomal recessive disease; is a neurodegeneration with brain iron accumulation
